# ARFGEF3

Organism: Homo sapiens
Source: miEAA, miRTarBase mature

microRNAs (44):
- hsa-miR-6747-3p
- hsa-miR-4740-3p
- hsa-miR-6840-3p
- hsa-miR-2116-5p
- hsa-miR-1976
- hsa-miR-6514-5p
- hsa-miR-4726-3p
- hsa-miR-519e-5p
- hsa-miR-942-5p
- hsa-miR-1224-3p
- hsa-miR-4685-3p
- hsa-miR-6832-3p
- hsa-miR-4760-5p
- hsa-miR-6875-3p
- hsa-miR-331-3p
- hsa-miR-6787-3p
- hsa-miR-452-3p
- hsa-miR-4659b-3p
- hsa-miR-6764-5p
- hsa-miR-4653-3p
- hsa-miR-4287
- hsa-miR-4722-3p
- hsa-miR-498-5p
- hsa-miR-6749-3p
- hsa-miR-1915-3p
- hsa-miR-4659a-3p
- hsa-miR-5571-5p
- hsa-miR-100-3p
- hsa-miR-1306-5p
- hsa-miR-6794-3p
- hsa-miR-4286
- hsa-miR-515-5p
- hsa-miR-22-5p
- hsa-miR-4279
- hsa-miR-4677-5p
- hsa-miR-204-5p
- hsa-miR-8061
- hsa-miR-8082
- hsa-miR-4255
- hsa-miR-6727-3p
- hsa-miR-4534
- hsa-miR-211-5p
- hsa-miR-760
- hsa-miR-6867-5p
